isoleucine-tRNA ligase activity
Candida parapsilosis CDC317, Gene Ontology annotations

Catalysis of the reaction: L-isoleucine + ATP + tRNA(Ile) = L-isoleucyl-tRNA(Ile) + AMP + diphosphate + 2 H+.

Identifier: GO:0004822
Synonyms: isoleucyl-tRNA synthetase activity
Parent terms: is a aminoacyl-tRNA ligase activity
Aspect: molecular function
Evidence codes: IEA electronic annotation

Genes annotated directly (1):
- CPAR2_802020 (isoleucine--tRNA ligase): enables, IEA
